ZKSCAN4 (zinc finger with KRAB and SCAN domains 4)
Homo sapiens, ChEA3 tissue library, adipose

Content: genes co-expressed with the factor in samples of this tissue

Co-expressed genes (300):
ZSCAN12P1 RP11-110J1.2 KCNIP4 EIF3LP2 FTLP3 C10orf95 RP11-832N8.1 GAPDHP2 RP11-196I18.3 KB-67B5.12 RPL3P8 PARP4P2 RPL7AP64 SERINC4 AL353662.1 BTBD10 GAPDHP33 UTS2 VENTXP4 HOXA1 CSTL1 CTU2 SERPINE3 TESK2 BHLHE22
ZSCAN21 ALDH8A1 NSUN6 GBA1LP EEF1AKMT1 FAM86EP FGF9 RP11-124D2.7 ZCCHC4 RPL19P14 KLC3 SIGLEC7 ASGR1 CLBA1 C17orf107 RPL6P27 GPATCH3 BCL2L11 ADRA2B PPBP SUV39H2 ZNF85 ZNG1B C8orf44 CENPI
NDUFC2-KCTD14 FRMPD1 OTUD3 ABHD17B PTPRT LUZP2 EPC2 ZNF518B RP11-804M7.1 MIEF2 AP4M1 NSMCE3 RNF8 GTF2B CSNK2A3 RPA3 IL12RB1 COMMD3-BMI1 CTR9 CHRNB2 GLIPR1L2 WDR59 SPP2 TRAPPC14 NAPB
PDCL3 INTS7 HMGN5 ZNF277 ZNF398 ANKMY1 SELENOK PEX11B KLHL27 SYMPK MAGEH1 MCAT METTL2B MTND5P11 PIGV YOD1 BRIX1 RPS6KA1 RP5-862P8.2 C1orf216 PGAP3 EXOC6 TSNARE1 PSMG1 POC1B-GALNT4
LAMC2 ANKAR ZC2HC1A FBH1 PDZK1 ANP32A PIGB L3MBTL4 TEX2 FOXJ2 SNRNP35 IFT22 RAB29 TUBB1 CEP57L1 DCAF10 NAMPTP1 POMK TRIP4 RPSAP48 ELP4 SAMTOR CRIPT TRIM13 C16orf89
ZNF829 PTPN6 TOPORS DNM1P46 TNKS2 SESN1 XTBD1 AC010886.2 HSPBAP1 DHX38 RSPH3 UMPS HGH1 TXNDC9 NEUROD2 CFAP68 ZNF548 NUTM2D DNAJC17 C3orf70 CLCN5 ZNF226 ZNF320 KAT14 AHCYL2
DERL2 CLEC12A ZACN NFKBIE RAB27B CTBS MITF ITGA2B TMEM9B P2RY13 PLAG1 PEX16 RUNX1 MCUB KCTD7 MATK KCNJ5 GRK6 C11orf98 VTA1 C17orf58 NABP2 HOXD8 ASCC1 NUDCD2
TUFT1 H2AC18 C5orf24 FAM184B TTL ELP3 FGF11 GRAP2 GREB1 POC1B C19orf25 POFUT4 H2BC9 GMPPB ADAT1 SLC35B1 RP11-154D6.2 TRUB1 TRPT1 CHMP7 AARSD1 DNTTIP2 CTNS TIAM1 AIMP2
ARPIN-AP3S2 LINC02693 SNX6 LACTB ZNRF1 DCTN5 RNF114 LDLRAD3 TRAPPC6B TXNDC16 IFFO2 TNFAIP8 KIT TOGARAM2 CCDC9B NANS TENT5C MOB1B NUP93 STXBP2 TMEM222 BMAL2 PPP1R21 SLC25A32 SUPT20H
SRRM4 DDB2 TCEAL8 HERPUD2 KLHL9 SLC2A13 ZSWIM6 PHYH NLN UNC13D GLCE TRIM25 AP5M1 SUDS3 VPS35 RHOF TRMT44 PPARGC1B KIFBP MTMR2 RP11-488C13.1 DCAF1 LRRC14 LAMP2 GCM1
ING1 H4C16 NLK RAB3D DUSP22 RP1-283E3.4 ZNF121 PPP2R5E SH3BP1 PIGA ZNF518A GGH ZNF740 CASP2 OSBPL8 PQBP1 SPPL2B DRG1 RANBP10 MTA3 AHR PWP1 UBE2Q2P1 RNF220 RBM15
C12orf57 SLC33A1 RNF10 RRP1B PRKAA1 POU5F2 WHAMM RALGAPA1 CDK14 SMIM19 SLCO2A1 SNRPA PRPF38A ACAP3 B4GALT7 TMC5 PRR14L TMEM167A NPEPPS PFKM C2orf92 TGFBRAP1 EIF4E2 SUCO MAP2K3
